microRNA set: positive regulation of Rho protein signal transduction (GO:0035025)
Species: Mus musculus
Database: miEAA, GO Annotations indirect mature

microRNAs (68):
mmu-miR-1251-5p, mmu-miR-466m-3p, mmu-miR-541-5p, mmu-miR-3086-5p, mmu-miR-329-3p, mmu-miR-466o-5p, mmu-miR-29b-3p, mmu-miR-466l-5p, mmu-miR-148b-3p, mmu-miR-3470a, mmu-miR-669n, mmu-miR-2183, mmu-miR-30e-5p, mmu-miR-301b-3p, mmu-miR-155-5p, mmu-miR-466i-3p, mmu-miR-205-5p, mmu-miR-5101, mmu-miR-149-5p, mmu-miR-466o-3p, mmu-miR-377-3p, mmu-let-7b-5p, mmu-miR-3087-3p, mmu-miR-124-3p, mmu-miR-466d-5p,
mmu-miR-29b-1-5p, mmu-miR-34b-5p, mmu-miR-3071-5p, mmu-miR-15a-5p, mmu-miR-223-3p, mmu-miR-152-3p, mmu-miR-466q, mmu-miR-466f-3p, mmu-miR-219a-5p, mmu-miR-7b-5p, mmu-miR-181a-5p, mmu-let-7e-5p, mmu-miR-342-3p, mmu-miR-1968-5p, mmu-miR-148a-3p, mmu-miR-712-5p, mmu-miR-3065-5p, mmu-miR-340-5p, mmu-miR-1971, mmu-miR-466c-5p, mmu-miR-466i-5p, mmu-miR-3073a-3p, mmu-miR-186-5p, mmu-miR-3063-3p, mmu-miR-425-5p,
mmu-miR-3110-5p, mmu-miR-19b-3p, mmu-miR-434-3p, mmu-miR-466k, mmu-miR-150-5p, mmu-miR-592-5p, mmu-miR-1194, mmu-miR-5127, mmu-miR-29a-3p, mmu-miR-362-3p, mmu-miR-362-5p, mmu-miR-208a-5p, mmu-miR-1981-5p, mmu-miR-5125, mmu-miR-511-3p, mmu-miR-466b-5p, mmu-miR-297a-5p, mmu-miR-3102-5p
